Organism: Aspergillus nidulans FGSC A4
Source: Gene Ontology annotations
Aspect: molecular function
Evidence codes: IBA biological aspect of ancestor

Genes annotated directly (1):
- dspD (protein msgA): enables, IBA

GO term: MAP kinase tyrosine/serine/threonine phosphatase activity
Catalysis of the reaction: MAP kinase serine/threonine/tyrosine phosphate + H2O = MAP kinase serine/threonine/tyrosine + phosphate.
Identifier: GO:0017017
Synonyms: dual-specificity MAP kinase phosphatase activity
Parent terms: is a protein tyrosine/serine/threonine phosphatase activity; is a MAP kinase phosphatase activity
